Gene set: MT4
Species: Homo sapiens
Database: Harmonizome dataset MSigDB Cancer Gene Co-expression Modules
Description: metallothionein 4.  (NCBI Entrez Gene Database, 84560)
Link: http://www.broadinstitute.org/gsea/msigdb/cards/MORF_MT4
Set type: co-expressed gene
Association: gene-gene associations by co-expression of genes across collections of microarray samples
Measurement: gene expression by microarray or RNA-seq

Genes (245):
SUN2, EXTL3, MSX1, PARVB, PICK1, SLC22A24, PEX6, LTBP4, NUDT3, JMJD6, ZP2, ATRX, RAP1A, FLT1, NRTN, LSM12, CDK13, LOC166994, FOXN3, RNF139, NFYB, CSTF3, WDR62, HOXD4, CLPX,
HNRNPL, ADD2, PML, IPCEF1, MSL3, CBARP, AQP7, DDX11, SMC5, FRYL, FANCG, RBBP8, CAMK2G, IKBKE, SLC5A2, DPYSL4, ALDOC, AFF2, FCHO1, TBX5, LY9, ERCC2, RANBP2, SLC18A1, LAIR1,
MMP25, CACNB2, PIK3CB, CYP2A6, PLIN3, KCNJ4, IRF2, AAK1, KANK2, MTX1, ZNF710, ATP6V0A2, BAHD1, CRYAA, ESR1, PCBP3, ITIH4, MLN, SLC30A3, GPATCH8, SLC12A4, ZNF500, PSMF1, ROCK1, TBC1D22A,
CMA1, ZNF32, LEPROTL1, MC5R, LBP, ZBTB17, CRAT, WIPF2, NEUROD2, BMP10, NF1, HAUS5, SPEF1, IL13, SLC6A7, CPSF4, CHD3, NFRKB, PIGR, HTR7, CNTN2, RWDD3, CYP11A1, DAPK2, RUNX1,
OGG1, RPS6KB2, EML3, UTRN, SLC16A5, IRF2BP1, DOK1, B4GALT3, TMEM94, DTX4, COLQ, PCGF1, LRCH4, ZDHHC18, NCKIPSD, GRIK5, JAG1, NR3C1, CNOT2, SH2B1, TAF5L, AMFR, KRT86, SLC4A3, CRYBA4,
SLC30A1, PLEKHB1, TLN2, SLC24A1, UGT2B15, ATP6V1B1, SLC2A1, GTSE1, PAX8, RERE, PRKCSH, ZNF292, SLC6A9, AANAT, WHR1, BPHL, GLE1, FRG1, LTK, NR2C1, PAXIP1, HMGCS2, ADAM15, IMPA1, AQP5,
TMEM11, CRCP, ESR2, KRR1, TTI1, MPP2, SLC22A6, TNKS, SEZ6L, DKK4, ADAMTSL2, KIAA0586, LMO1, MC2R, TFDP2, HSPB2, JRK, CD8B, JAK3, ANTXR1, SEC31A, AGER, PVT1, ITPR2, CTRL,
TM4SF5, SIK3, EEF1AKMT3, RASSF1, ARC, OPRL1, KANK3, HSD17B3, POU6F1, TSPO2, PLK3, FUT6, PNMT, LSM1, RFC1, DTNA, TUBGCP4, ZKSCAN3, SLC6A11, POLR3D, LCOR, BTD, ECE2, MYO9B, NRP2,
CHD9, NEURL1, CCKAR, CLP1, SLC13A2, ECE1, POLR2K, GRIP2, DPT, SLC25A11, ZNF592, PIGB, ARSL, IKZF1, HTR4, COX6A2, MT4, ST13, SUMO4, CEP350, GPR35, F7, SFSWAP, INPP5E, BRD1,
NEK9, CDK5R2, PHF21A, AGPS, FDXR, BCL2, KIFC3, KLHL18, SSTR5, ENTREP1, KRT33A, ENTREP3, FOSL1, FOXE1, CRHR2, PAX9, GALNT2, TTC22, STK17A, TNFRSF25
